guanosine pentaphosphate catabolic process
Escherichia coli K-12, Gene Ontology annotations

The chemical reactions and pathways resulting in the breakdown of guanine pentaphosphate (5'-pppGpp-3'), a derivative of guanine riboside with five phosphates.

Identifier: GO:0015974
Synonyms: guanosine pentaphosphate (5'-pppGpp-3') catabolic process; guanosine pentaphosphate (5'-pppGpp-3') catabolism; guanosine pentaphosphate breakdown; guanosine pentaphosphate catabolism; guanosine pentaphosphate degradation
Parent terms: is a purine ribonucleotide catabolic process; is a guanosine pentaphosphate metabolic process; is a purine ribonucleoside bisphosphate catabolic process
Aspect: biological process
Evidence codes: IEA electronic annotation

Genes annotated directly (1):
- gpp (guanosine-5'-triphosphate,3'-diphosphate phosphatase): involved in, IEA
